Organism: Homo sapiens
Source: miEAA, miRWalk GO mature

microRNAs (7):
- hsa-miR-124-3p
- hsa-miR-155-5p
- hsa-miR-185-5p
- hsa-miR-193b-3p
- hsa-miR-26b-5p
- hsa-miR-324-3p
- hsa-miR-335-5p

microRNA set: GO0090191 negative regulation of branching involved in ureteric bud morphogenesis
